TG(22:4(7Z,10Z,13Z,16Z)/14:0/20:5(5Z,8Z,11Z,14Z,17Z))
Homo sapiens, Harmonizome dataset HMDB Metabolites of Enzymes

Link: http://www.hmdb.ca/metabolites/HMDB54645
Set type: metabolite
Association: protein-metabolite associations by manual literature curation
Measurement: association by literature curation

Genes (34):
APOA1, APOA4, APOA5, APOB, APOC3, APOE, CD36, CEL, CES1, CETP, CPT1A, CPT1B, CPT2, DGAT1, DGAT2, LIPA, LIPC, LIPE, LIPF, LIPG, LPL, MGLL, MOGAT1, MOGAT2, MOGAT3,
MTTP, P4HB, PLB1, PNLIP, PNLIPRP1, PNLIPRP2, PNPLA3, PNPLA4, SLC27A1
